Disease: Vacuolar Myopathy
Species: Rattus norvegicus
Database: Rat Genome Database disease ontology annotations
Identifier: DOID:9005189
Synonyms: Autophagic vacuolar myopathy; CASQ1-RELATED CONDITION; Myopathy, Autophagic Vacuolar, Infantile-Onset; MYOPATHY DUE TO CALSEQUESTRIN AND SERCA1 PROTEIN OVERLOAD
Parent terms: is a muscular disease; is a lysosomal storage disease
Evidence codes: ISO sequence orthology

Genes annotated directly (4):
- Mcur1 (mitochondrial calcium uniporter regulator 1): ISO from ClinVar PMID:25741868
- Casq1 (calsequestrin 1): ISO from OMIM; ISO from ClinVar PMID:25116801
- Vma21 (vacuolar ATPase assembly factor VMA21): ISO from ClinVar PMID:25741868
- Stim1 (stromal interaction molecule 1): ISO from ClinVar PMID:25741868
